Cell type: Keratinocytes, Liver
Species: Mus musculus
Database: singleCellBase
Subtypes: Proliferating keratinocytes
Papers: Niche-Specific Reprogramming of Epigenetic Landscapes Drives Myeloid Cell Diversity in Nonalcoholic Steatohepatitis | Osteopontin Expression Identifies a Subset of Recruited Macrophages Distinct from Kupffer Cells in the Fatty Liver
Tissue: Liver

Markers, PMID 32362324 (20):
Birc5 Ccnb2 Cdca3 Cdk1 Cenpa Cks1b Cks2 H2ax Hist1h2ap Hmgb2 Lockd Mki67 Pclaf Smc2 Smc4 Stmn1 Top2a Tuba1b Tubb5 Ube2c

Markers, PMID 32888418 (7):
- Adgre1 (adhesion G protein-coupled receptor E1)
- Clec4f (C-type lectin domain family 4, member f)
- Csf1r (colony stimulating factor 1 receptor)
- Itgav (integrin alpha V)
- Mafb (MAF bZIP transcription factor B)
- Sirpa (signal-regulatory protein alpha)
- Zeb2 (zinc finger E-box binding homeobox 2)

Markers, PMID 32888418 (8):
- Adgre1 (adhesion G protein-coupled receptor E1)
- Clec4f (C-type lectin domain family 4, member f)
- Csf1r (colony stimulating factor 1 receptor)
- H2-Aa (histocompatibility 2, class II antigen A, alpha)
- Itgav (integrin alpha V)
- Mafb (MAF bZIP transcription factor B)
- Sirpa (signal-regulatory protein alpha)
- Zeb2 (zinc finger E-box binding homeobox 2)
